# Hereditary Sensory Autonomic Neuropathy, Type 1

Organism: Homo sapiens
Source: DisGeNET, all sources
Class: Disease or Syndrome

Score 0.3 or more (8):
SPTLC1, SPTLC2, DNMT1, ATL3, ATL1, NGF, NTRK1, RETREG1

Score below 0.1, mostly text-mined (24):
- AGXT (alanine--glyoxylate aminotransferase)
- NINJ1 (ninjurin 1)
- RAB7A (RAB7A, member RAS oncogene family)
- ADRA1A (adrenoceptor alpha 1A)
- ADRA2B (adrenoceptor alpha 2B)
- BRS3 (bombesin receptor subtype 3)
- EDNRA (endothelin receptor type A)
- GAS1 (growth arrest specific 1)
- GPR42 (G protein-coupled receptor 42)
- CYP4F3 (cytochrome P450 family 4 subfamily F member 3)
- NFIL3 (nuclear factor, interleukin 3 regulated)
- SSTR4 (somatostatin receptor 4)
- TGFBR1 (transforming growth factor beta receptor 1)
- XPA (XPA, DNA damage recognition and repair factor)
- NR4A3 (nuclear receptor subfamily 4 group A member 3)
- LPAR2 (lysophosphatidic acid receptor 2)
- GABBR2 (gamma-aminobutyric acid type B receptor subunit 2)
- MFN2 (mitofusin 2)
- CXCR6 (C-X-C motif chemokine receptor 6)
- GABARAP (GABA type A receptor-associated protein)
- KIF1B (kinesin family member 1B)
- ACKR3 (atypical chemokine receptor 3)
- OSCP1 (organic solute carrier partner 1)
- RAB7B (RAB7B, member RAS oncogene family)

UMLS: C0020071
